# establishment or maintenance of microtubule cytoskeleton polarity

Organism: Arabidopsis thaliana
Source: Gene Ontology annotations
Aspect: biological process
Evidence codes: IBA biological aspect of ancestor; IEA electronic annotation

Any cellular process that results in the specification, formation or maintenance of polarized microtubule-based cytoskeletal structures.

Genes annotated directly (1):
- MOR1 (ARM repeat superfamily protein): involved in, IEA; IBA

Identifier: GO:0030951
Parent terms: is a microtubule cytoskeleton organization; is a establishment or maintenance of cytoskeleton polarity
